peptidoglycan binding (GO:0042834)
Drosophila melanogaster, FlyEnrichr library GO Molecular Function 2018

Set type: genes annotated to a Gene Ontology molecular function

Genes (18):
eater, GNBP1, Npc2a, Npc2e, Npc2h, PGRP-LA, PGRP-LB, PGRP-LC, PGRP-LD, PGRP-LE, PGRP-LF, PGRP-SA, PGRP-SB1, PGRP-SB2, PGRP-SC1a, PGRP-SC1b, PGRP-SC2, PGRP-SD
